# loxl1

Organism: Homo sapiens
Source: Harmonizome dataset GeneRIF Biological Term Annotations
Set type: biological term
Association: gene-biological term associations from literature-supported statements describing functions of genes
Measurement: association by literature curation

lysyl oxidase-like 1. This gene encodes a member of the lysyl oxidase gene family. The prototypic member of the family is essential to the biogenesis of connective tissue, encoding an extracellular copper-dependent amine oxidase that catalyses the first step in the formation of crosslinks in collagens and elastin. A highly conserved amino acid sequence at the C-terminus end appears to be sufficient for amine oxidase activity, suggesting that each family member may retain this function. The N-terminus is poorly conserved and may impart additional roles in developmental regulation, senescence, tumor suppression, cell growth control, and chemotaxis to each member of the family. [provided by RefSeq, Jul 2008] (NCBI Entrez Gene Database, 4016)

Genes (12):
- LOXL3 (lysyl oxidase like 3)
- LOXL4 (lysyl oxidase like 4)
- APOE (apolipoprotein E)
- MTHFR (methylenetetrahydrofolate reductase)
- PPARG (peroxisome proliferator activated receptor gamma)
- ELN (elastin)
- LOXL1 (lysyl oxidase like 1)
- HTRA1 (HtrA serine peptidase 1)
- ARMS2 (age-related maculopathy susceptibility 2)
- LOX (lysyl oxidase)
- TGFB1 (transforming growth factor beta 1)
- LOXL2 (lysyl oxidase like 2)
